# GOBP_METAPHASE_ANAPHASE_TRANSITION_OF_CELL_CYCLE

Organism: Mus musculus
Source: MSigDB 2026.2.Mm, GO biological process

metaphase/anaphase transition of cell cycle

Members (98):
Actb, Actl6a, Actl6b, Anapc1, Anapc11, Anapc15, Anapc2, Anapc4, Anapc5, Anapc7, Apc, Arhgap33os, Arid1a, Arid2, Atm, Aurkb, Bcl7a, Bcl7b, Bcl7c, Birc5, Brd7, Bub1, Bub1b, Bub3, Ccnb1,
Cdc16, Cdc20, Cdc23, Cdc27, Cdc6, Cdca8, Cdk5rap2, Cenpe, Cep192, Chfr, Cit, Cul3, Dpf1, Dpf2, Dpf3, Dusp1, Dync1li1, Fbxo5, Gen1, Haspin, Hecw2, Ik, Incenp, Khdc3, Klhl22,
Knl1, Kntc1, Lcmt1, Mad1l1, Mad2l1, Mad2l1bp, Mapk15, Mos, Ndc80, Nek6, Nsmce2, Nuf2, Pbrm1, Phf10, Plk1, Prap1, Prpf4b, Psmg2, Rad21, Rb1, Riok2, Ska1, Ska3, Smarca2, Smarca4,
Smarcb1, Smarcc1, Smarcc2, Smarcd1, Smarcd2, Smarcd3, Smarce1, Spc24, Spc25, Spdl1, Tacc3, Tex14, Tpr, Trip13, Ttk, Ube2c, Ube2u, Usp44, Xrcc3, Zfp207, Zw10, Zwilch, Zwint

Exact source: GO:0044784
